# protein import into peroxisome matrix, substrate release

Organism: Saccharomyces cerevisiae S288C
Source: Gene Ontology annotations
Aspect: biological process
Evidence codes: IDA direct assay

The process by which the cargo protein is released into the peroxisomal matrix, following translocation across the membrane.

Genes annotated directly (3):
- PEX12 (ubiquitin-protein ligase peroxin 12): involved in, IDA PMID:35768507
- PEX2 (ubiquitin-protein ligase peroxin 2): involved in, IDA PMID:35768507
- PEX10 (ubiquitin-protein ligase peroxin 10): involved in, IDA PMID:35768507

Identifier: GO:0044721
Parent terms: is a protein-containing complex disassembly; part of protein import into peroxisome matrix
